Organism: Homo sapiens
Source: Harmonizome dataset Phosphosite Textmining Biological Term Annotations
Set type: biological term
Association: protein-biological term associations by occurrence of biological term in abstracts of publications describing phosphosite on protein
Measurement: association by text-mining

Genes (202):
ABL1 ABL2 ACACA ACADVL ACLY ACO1 ACP1 AKT1 AKT2 ANKRD2 APP APTX ARAF ATF1 ATM ATP5F1B ATR BACH1 BACH2 BAD BCL2 BCL2L1 BCL2L11 BLVRA BRCA1
CAMK2A CAMK2B CARHSP1 CAT CAV1 CCND3 CDC25C CDK1 CDK5 CDKN1A CDKN1B CDKN1C CDT1 CEBPB CFL1 CHEK1 CHEK2 CHUK COX4I1 CREB1 CRKL CRYAA CRYAB CYCS CYP2E1
DAP3 DAXX DGKK DNM1L DPYSL2 EGFR EIF2AK3 EIF2S1 EIF4E EIF4EBP1 EIF4ENIF1 ELAVL1 ELK1 ERCC3 ERCC6 FHIT FOXO1 FOXO3 FOXO4 FYN GAPDH GJA1 GPX1 GSK3A GSK3B
GYS1 H2AX HNF4A HSPB1 IKBKB IRS1 JDP2 JUN JUND KCNB1 KEAP1 KRT17 LIG3 MAFA MAOA MAP2K3 MAP2K4 MAP3K3 MAP3K5 MAP3K6 MAPK1 MAPK14 MAPK3 MAPK8 MAPT
MARCKS MCL1 MDM2 MEF2A MEF2D MET MKNK1 MYC MYL9 MYOD1 NCF1 NDUFV2 NEFL NFE2L2 NFKBIA NOL3 NOS3 OCLN OXSR1 PAK1 PDE4D PDHA1 PDK1 PDPK1 PDX1
PEA15 PFKFB2 PFKFB3 PGRMC1 PIN1 PIP4K2B PIP5K1B PKM PLCG2 POLR2A PPARGC1A PPP2CA PRDX1 PRDX2 PRKAA1 PRKAA2 PRKACA PRKCB PRKCD PRKCZ PRKD1 PRPF19 PSMA7 PTEN PTK2
PTK2B PTPRA RAF1 RAPGEF1 RARA RELA RHO RHOT1 RPS3 RPS6 RPS6KB1 SDHA SHC1 SIRT1 SIVA1 SLC12A1 SLC12A2 SLC12A3 SLC25A4 SMPD3 SNCA SOD1 SP1 SRC STAT1
STAT3 STAT5A STK11 STK3 STK38 STK39 STK4 TAGLN TARDBP TERT THOC5 TLR5 TNNI3 TOP1 TP53 TPM1 TRAF2 TSC2 USF1 VASP VIM WNK1 XRCC1 YWHAZ ZAP70
ZFHX3 ZFP36

Gene list: oxidative
